Organism: Xenopus laevis
Source: Gene Ontology annotations
Aspect: molecular function
Evidence codes: IEA electronic annotation; ISS sequence or structural similarity

Genes annotated directly (1):
- nr4a1.L (nuclear receptor subfamily 4 group A member 1 L homeolog): enables, ISS; IEA

Genes annotated directly: enables, IEA (364):
alx1.L, alx1.S, alx4.L, alx4.S, arx.L, arx.S, barhl1.L, barhl1.S, barhl2.L, barhl2.S, barx1.L, barx1.S, barx2.L, bix1.2.S, bix1.3.L, bix1.3.S, bix1.L, bix1.S, bsx.L, bsx.S, cdx1.L, cdx1.S, cdx2.L, cdx2.S, cdx4.L,
cdx4.S, clock.L, clock.S, coe3l.L, crx.L, crx.S, cux1.L, cux1.S, cux2.L, cux2.S, dbx1.L, dbx1.S, dbx2.L, dlx2.L, dlx2.S, dlx3.L, dlx3.S, dlx4.L, dlx4.S, dlx5.L, dlx5.S, dlx6.L, dlx6.S, dmbx1.L, dmbx1.S,
drgx.L, drgx.S, duxa.L, emx1.L, emx1.S, emx1l.L, emx1l.S, emx2.L, emx2.S, en1.L, en1.S, en2.L, en2.S, etv6.L, etv6.S, evx1.L, evx1.S, evx2.L, foxk2.L, foxk2.S, gata2.L, gata3.L, gata3.S, gata4.L, gata4.S,
gata5.L, gata5.S, gata6.L, gata6.S, gbx1.S, gbx2.2.L, gbx2.2.S, gbx2.L, gbx2.S, gsc.L, gsc.S, gsc2.S, gsx1.L, gsx1.S, gsx2.L, gsx2.S, hesx1.L, hesx1.S, hhex.L, hhex.S, hlx.L, hlx.S, hmx2.S, hmx3.L, hmx3.S,
hoxa1.L, hoxa1.S, hoxa10.L, hoxa10.S, hoxa11.S, hoxa13.L, hoxa13.S, hoxa2.L, hoxa2.S, hoxa3.L, hoxa3.S, hoxa5.L, hoxa5.S, hoxa7.L, hoxa7.S, hoxa9.L, hoxa9.S, hoxb1.L, hoxb1.S, hoxb2.S, hoxb3.S, hoxb4.S, hoxb5.S, hoxb6.L, hoxb6.S,
hoxb7.L, hoxb7.S, hoxb8.L, hoxb8.S, hoxb9.S, hoxc10.L, hoxc10.S, hoxc11.L, hoxc11.S, hoxc12.L, hoxc12.S, hoxc13.L, hoxc13.S, hoxc3.L, hoxc3.S, hoxc4.L, hoxc4.S, hoxc5.L, hoxc6.L, hoxc6.S, hoxc9.L, hoxc9.S, hoxd1.L, hoxd1.S, hoxd10.L,
hoxd10.S, hoxd11.L, hoxd13.L, hoxd13.S, hoxd3.L, hoxd3.S, hoxd4.L, hoxd8.L, hoxd8.S, hoxd9.L, hoxd9.S, irx1.L, irx1.S, irx2.L, irx2.S, irx3.L, irx3.S, irx4.L, irx4.S, irx5.L, irx5.S, isl1.S, isl2.L, isl2.S, lbx1.L,
lbx1.S, lhx1.L, lhx1.S, lhx2.L, lhx2.S, lhx3.L, lhx3.S, lhx4.L, lhx4.S, lhx5.L, lhx5.S, lhx8.L, lhx8.S, lhx9.L, lhx9.S, lmx1a.L, lmx1a.S, lmx1b.L, lmx1b.S, maz.L, maz.S, mef2c.L, mef2c.S, meox2.L, meox2.S,
mix1.L, mix1.S, mixer.L, mixer.S, mkx.L, mkx.S, mnx1.L, mnx1.S, msx1.L, msx1.S, msx2.L, msx2.S, nhlh1.L, nhlh1.S, nkx1-1.L, nkx1-1.S, nkx1-2.L, nkx1-2.S, nkx2-1.L, nkx2-2.L, nkx2-2.S, nkx2-3.L, nkx2-3.S, nkx2-4.L, nkx2-4.S,
nkx2-5.L, nkx2-5.S, nkx2-6.L, nkx2-6.S, nkx2-8.L, nkx3-1.L, nkx3-1.S, nkx3-2.L, nkx3-2.S, nkx3-3.L, nkx3-3.S, nkx6-1.L, nkx6-2.L, nkx6-2.S, nkx6-3.L, nkx6-3.S, not.L, not.S, npas2.L, nr1h2.L, nr1h2.S, nr1h5.L, nr1h5.S, nr2e1.L, nr2e1.S,
nr4a1.S, nr4a2.L, nr4a2.S, otp.L, otp.S, otx1.L, otx1.S, otx2.L, otx2.S, pax3.L, pax3.S, pax6.L, pax6.S, pax7.L, pax7.S, pbx1.L, pbx1.S, pbx2.L, pbx2.S, pbx3.L, pbx3.S, pdx1.L, pdx1.S, phox2a.S, phox2b.L,
phox2b.S, pitx1.L, pitx2.S, pitx3.L, pou2f1.L, pou2f1.S, pou2f2.L, pou2f2.S, pou2f3.L, pou2f3.S, pou3f1.L, pou3f2.L, pou3f2.S, pou3f3.S, pou3f4.L, pou4f1.L, pou4f2.L, pou4f2.S, pou4f3.L, pou4f4.L, pou4f4.S, pou5f3.2.L, pou5f3.2.S, pou5f3.3.L, pou5f3.3.S,
pou5f3.L, pou5f3.S, ppara.L, ppara.S, ppard.S, prrx1.L, prrx1.S, prrx2.L, prrx2.S, rax.L, rax.S, rax2.L, rax2.S, sebox.L, shox2.L, six1.L, six1.S, six2.L, six2.S, six4.S, sox11.L, sox11.S, sox12.L, sox12.S, sox4.L,
sox4.S, srf.L, srf.S, stat1.L, stat1.S, stat4.L, stat6.L, stat6.S, tal1.L, tal1.S, tbx21.L, tlx1.L, tlx3.L, tlx3.S, twist1.L, twist1.S, vax1.L, vax1.S, vax2.L, vax2.S, ventx1.2.L, ventx1.2.S, ventx1.L, ventx1.S, ventx2.2.L,
ventx2.2.S, ventx2.L, ventx2.S, ventx3.2.L, ventx3.2.S, vezf1.L, vezf1.S, vsx1.L, vsx1.S, vsx2.L, zeb2.S, zfhx2.L, zfhx3.L, zfhx3.S

Genes annotated directly: enables, ISS (7):
- myc.S (MYC proto-oncogene, bHLH transcription factor S homeolog)
- foxe1.L (forkhead box E1 L homeolog)
- tcf3.L (transcription factor 3 L homeolog)
- tfap2b.L (transcription factor AP-2 beta L homeolog)
- mybl1.L (MYB proto-oncogene like 1 L homeolog)
- myc.L (MYC proto-oncogene, bHLH transcription factor L homeolog)
- foxn4.S (forkhead box N4 S homeolog)

Further genes annotated to more specific terms (81):
ar.L, bcl6.L, bcl6.S, cc2d1a.L, cc2d1b.L, cc2d1b.S, ehf.S, elf3.L, esr1.L, esr1.S, esr2.L, esrra.L, esrra.S, esrrg.L, esrrg.S, esrrgr.L, foxo1.L, foxo3.L, gabpa.L, gabpa.S, gcm1.L, gcm1.S, gcm2.L, gcm2.S, gli1.S,
hnf4a.S, hnf4b.L, hnf4b.S, hnf4g.L, hnf4g.S, nfyb.L, nfyb.S, nr1d2.L, nr1d2.S, nr1h4.L, nr1i2.L, nr1i2.S, nr2e3.S, nr3c1.L, nr3c1.S, nr5a1.L, nr5a2.S, pgr.S, pparg.L, prdm1.L, prdm1.S, purb.L, purb.S, rara.L, rara.S,
rarb.L, rarb.S, rarg.L, rarg.S, rbpj.L, rbpj.S, rora.L, rora.S, rorb.2.L, rorb.L, rorc.L, rxra.L, rxra.S, rxrb.L, rxrb.S, rxrg.L, smad2.L, tcf21.L, tfcp2.L, thra.L, thra.S, thrb.L, thrb.S, usf1.S, vdr.L,
vdr.S, znf281.L, znf281.S, znf652.L, znf652.S, znf750.L

GO term: DNA-binding transcription factor activity, RNA polymerase II-specific
A DNA-binding transcription factor activity that modulates the transcription of specific gene sets transcribed by RNA polymerase II.
Identifier: GO:0000981
Synonyms: RNA polymerase II transcription factor activity, sequence-specific DNA binding; RNA polymerase II transcription factor activity, sequence-specific transcription regulatory region DNA binding; sequence-specific DNA binding RNA polymerase II transcription factor activity
Parent terms: is a DNA-binding transcription factor activity
Child terms with annotated genes: DNA-binding transcription repressor activity, RNA polymerase II-specific (15); DNA-binding transcription activator activity, RNA polymerase II-specific (26); nuclear receptor activity (59)
